regulation of RNA stability
Saccharomyces cerevisiae S288C, Gene Ontology annotations

Any process that modulates the propensity of RNA molecules to degradation. Includes processes that both stabilize and destabilize RNAs.

Identifier: GO:0043487
Parent terms: is a regulation of catabolic process; is a post-transcriptional regulation of gene expression; is a regulation of RNA metabolic process; is a regulation of biological quality
Regulates: regulates RNA catabolic process
Child terms with annotated genes: regulation of mRNA stability (69); RNA stabilization (7); RNA destabilization (55)
Aspect: biological process
Evidence codes: IMP mutant phenotype

Genes annotated directly (1):
- EAF3 (Eaf3p): involved in, IMP PMID:31694990

Further genes annotated to more specific terms (69):
- ASC1 (40S ribosomal protein RACK1 ASC1)
- ATP25 (Atp25p)
- CAF130 (CCR4-NOT core subunit CAF130)
- CAF40 (CCR4-NOT core subunit CAF40)
- CBT1 (Cbt1p)
- CCR4 (CCR4-NOT core exoribonuclease subunit CCR4)
- CDC36 (CCR4-NOT core subunit CDC36)
- CDC39 (CCR4-NOT core subunit CDC39)
- DBP2 (DEAD-box ATP-dependent RNA helicase DBP2)
- DCP1 (Dcp1p)
- DCP2 (decapping enzyme complex catalytic subunit)
- DCS1 (5'-(N(7)-methyl 5'-triphosphoguanosine)-(mRNA) diphosphatase)
- DCS2 (5'-(N(7)-methyl 5'-triphosphoguanosine)-(mRNA) diphosphatase)
- DEF1 (DNA damage-responsive RNA polymerase-degradation factor DEF1)
- DHH1 (DExD/H-box ATP-dependent RNA helicase DHH1)
- EAP1 (Eap1p)
- EDC1 (Edc1p)
- EDC2 (Edc2p)
- EDC3 (Edc3p)
- HEK2 (Hek2p)
- HEL2 (E3 ubiquitin-protein ligase HEL2)
- IGO1 (phosphatase regulator)
- IGO2 (phosphatase regulator)
- JSN1 (Jsn1p)
- LSM1 (Lsm1p)
- LSM2 (Sm-like protein LSM2)
- LSM3 (U4/U6-U5 snRNP complex subunit LSM3)
- LSM4 (U6 snRNA complex subunit LSM4)
- LSM5 (RNA-binding protein LSM5)
- LSM6 (U4/U6-U5 snRNP complex subunit LSM6)
- LSM7 (Sm-like protein LSM7)
- MGA2 (Mga2p)
- MOT2 (CCR4-NOT core ubiquitin-protein ligase subunit MOT2)
- MPT5 (Mpt5p)
- MRN1 (Mrn1p)
- MTR4 (ATP-dependent RNA helicase MTR4)
- NAB2 (mRNA-binding protein NAB2)
- NAB6 (Nab6p)
- NGL1 (RNA exonuclease)
- NGL2 (RNA exonuclease)
- NGL3 (3'-5' poly(A) RNA exonuclease)
- NGR1 (Ngr1p)
- NOT3 (CCR4-NOT core subunit NOT3)
- NOT5 (CCR4-NOT core subunit NOT5)
- PAN2 (poly(A)-specific ribonuclease)
- PAN3 (PAN-complex poly(A)-binding subunit PAN3)
- PAP2 (non-canonical poly(A) polymerase PAP2)
- PAT1 (deadenylation-dependent mRNA-decapping factor PAT1)
- PHO92 (mRNA-binding phosphate metabolism regulator)
- POP2 (CCR4-NOT core DEDD family RNase subunit POP2)
- PUB1 (Pub1p)
- PUF2 (Puf2p)
- PUF3 (mRNA-binding protein PUF3)
- PUF4 (Puf4p)
- RMD9 (Rmd9p)
- RPB4 (DNA-directed RNA polymerase II subunit RPB4)
- RPB7 (DNA-directed RNA polymerase II subunit RPB7)
- RPS28A (40S ribosomal protein eS28 RPS28A)
- RPS28B (40S ribosomal protein eS28 RPS28B)
- RRP43 (exosome non-catalytic core subunit RRP43)
- RRP46 (exosome non-catalytic core subunit RRP46)
- RRP6 (exosome nuclease subunit RRP6)
- SUP35 (translation termination factor GTPase eRF3)
- TPA1 (oxidative DNA demethylase)
- TRF5 (non-canonical poly(A) polymerase TRF5)
- VTS1 (Vts1p)
- WHI3 (mRNA-binding protein WHI3)
- WHI4 (Whi4p)
- XRN1 (chromatin-binding exonuclease XRN1)
